Organism: Drosophila melanogaster
Source: Gene Ontology annotations
Aspect: biological process
Evidence codes: IBA biological aspect of ancestor; IEA electronic annotation; IGI genetic interaction; IMP mutant phenotype; NAS non-traceable author statement

Genes annotated directly (5):
- mTor (mechanistic Target of rapamycin): involved in, NAS PMID:22493059; IBA
- Sin1 (SAPK-interacting protein 1): involved in, IGI with mTor, rictor, Lst8 PMID:17043309; NAS PMID:22493059; IBA
- Lst8 (Lst8): involved in, IMP PMID:22493059; NAS PMID:22493059; IMP PMID:25999153; IEA
- Sap47 (Synapse-associated protein 47kD): involved in, IBA
- rictor (rapamycin-insensitive companion of Tor): involved in, IMP PMID:22493059; NAS PMID:22493059; IMP PMID:25999153; IBA

Complexes and other annotated entities (1):
- TORC2 complex: involved in, NAS PMID:22493059

GO term: TORC2 signaling
A series of intracellular molecular signals mediated by TORC2; TOR (rapamycin-insensitive companion of TOR) in complex with at least Rictor (regulatory-associated protein of TOR), or orthologs of, and other signaling components.
Identifier: GO:0038203
Synonyms: TORC2 signal transduction
Parent terms: is a TOR signaling
